Organism: Homo sapiens
Source: Orphanet rare diseases and associated genes

Associated genes (2):
- GATA1 (GATA binding protein 1): part of a fusion gene, PMID:21474671
- MYB (MYB proto-oncogene, transcription factor): part of a fusion gene, PMID:21474671

Disease: Acute basophilic leukemia
A rare acute myeloid leukemia characterized by primary differentiation to basophils. Microscopically, peripheral blood and bone marrow blasts contain coarse cytoplasmic basophilic granules which are positive with metachromatic staining (toluidine blue). Electron microscopy confirms that granules show features characteristic of basophil precursors. Mature basophils are usually sparse. Patients may present with manifestations related to bone marrow failure, as well as hepatosplenomegaly, cutaneous involvement, lytic lesions, and hyperhistaminemia. The disease is associated with a poor prognosis.
Identifier: ORPHA:86849
Parent terms: is a Unclassified acute myeloid leukemia; is a Pediatric acute myeloid leukemia
